Organism: Homo sapiens
Source: Enrichr library Rummagene transcription factors
Set type: gene sets mined from supplementary tables of open-access papers
Resource: https://rummagene.com/

Genes (702):
AARS1, ABCF1, ACADVL, ACBD6, ACSL3, ACTB, ACTN1, ACTR1B, ACTR3, ADAM15, ADARB1, ADD1, ADH5, ADI1, ADPRS, ADRM1, AGK, AGTRAP, AHNAK, AIP, AJUBA, AKAP12, AKT1S1, AKT2, ALDH1A3,
ALDOA, AMPD2, ANAPC11, ANO10, ANXA2, ANXA2P2, ANXA6, AP1B1, AP2A1, AP2B1, AP2M1, AP3D1, APOBEC3B, APOBEC3D, APOBEC3F, APOBEC3G, APOBEC3H, ARL6IP4, ARMC6, ARPC1A, ARPC4, ARRDC3, ATAD3A, ATAD3B, ATAD3C,
ATF5, ATG12, ATP1A1, ATP5MC3, ATP5MF, ATP6V0D1, ATP6V1C1, ATP6V1G1, ATXN7L3, AXL, BABAM1, BAG3, BAG6, BAK1, BANF1, BATF2, BCL2L2, BIRC2, BLVRB, BMI1, BOD1, BOD1L2, BRD2, BRD4, BRI3BP,
BTBD2, CALM3, CALR, CAMK1, CANT1, CAPG, CAPN2, CAPRIN1, CAV2, CCAR2, CCDC137, CCDC86, CCDC90B, CCM2, CCND1, CCND3, CCNI, CCNL1, CD68, CDC34, CDCP1, CDK16, CDK2AP2, CDKN2A, CDR2L,
CEBPZOS, CFL1, CHMP2A, CHURC1, CHURC1-FNTB, CIZ1, CKB, CLK3, CLMP, CLPTM1, CLSTN1, CNDP2, CNN3, COA8, COL6A2, COMMD3-BMI1, COMMD6, COMMD9, COPA, COPB2, COPE, COPG1, CORO1B, CORO7, COX5B,
CPNE1, CPSF1, CPSF6, CRCP, CRIP1, CRIP2, CSDE1, CSNK1D, CSRP1, CYB561, CYB5B, CYB5R3, DAP, DBN1, DCAF5, DCAF8, DCTN1, DCTN4, DCUN1D5, DDA1, DDOST, DDX39A, DDX47, DDX49, DHCR24,
DHCR7, DHPS, DHRS7, DHX16, DHX9, DIO3, DKK1, DLD, DLGAP4, DNAJB1, DNAJC4, DNM2, DPAGT1, DPF2, DPP3, DPP9, DRAP1, DSG2, DSTN, DTX3L, DUSP3, DUSP7, DYNC1H1, DYNC2I2, EBP,
ECH1, ECSIT, EEF1A1, EEF1A1P5, EEF2, EFHD2, EFTUD2, EGFR, EIF2B2, EIF2S3, EIF2S3B, EIF3A, EIF3D, EIF3I, EIF3K, EIF4EBP1, EIF4G1, EIF5, EIF6, EIPR1, ELOC, EMC9, EMD, ENAH, ERAL1,
ERF, ERGIC3, ERO1A, ESRRA, ETV4, EWSR1, EXOC3, EXOC7, F11R, FADS1, FADS2, FAM174C, FAM32A, FAM53C, FASTK, FASTKD4, FAU, FBL, FBRS, FDX2, FHL1, FKBP1A, FKBP1C, FKBP8, FLII,
FLNA, FLNB, FLNC, FN1, FNTB, FOSL2, FPGS, FSTL1, FTL, FXR2, G0S2, G3BP2, G6PC3, G6PD, GAPDH, GATC, GDF15, GIPC1, GLS, GLTP, GMPPB, GNA12, GNAI2, GNB2, GNPNAT1,
GOLGA2, GOLM1, GON4L, GPAA1, GPI, GPR108, GPR153, GRAMD1B, GRB2, GSTP1, HAUS4, HDAC1, HDAC3, HDLBP, HELZ2, HIBADH, HMGXB3, HNRNPDL, HNRNPUL1, HPS3, HUWE1, ICAM1, IFIH1, IFRD1, IFRD2,
IL4I1, IL6, ILF3, ILKAP, ILRUN, IMPDH2, INO80E, INTS11, IP6K1, IP6K2, IPO4, IPO5, IRAK1, IRF3, ISOC2, ITGA3, ITPA, ITPR3, IVD, JAGN1, JMJD4, JTB, JUN, KARS1, KCNK1,
KDELR1, KDM2A, KDM5C, KEAP1, KHSRP, KIAA1191, KIRREL1, KLC2, KLHDC3, KLHL5, KRT10, KRT19, KRT7, LAMB3, LAMC2, LAMTOR1, LAMTOR2, LBHD1, LEMD2, LGMN, LIF, LMAN1, LMNA, LMNB2, LRP10,
LRPAP1, LRRC47, LRRC59, LSM10, LTBR, MAD2L1BP, MAFF, MAGED1, MAGT1, MAN2B1, MAP2K7, MAP4K5, MAPKAP1, MAPKAPK2, MARCHF5, MAZ, MBD3, MCL1, MCM5, MCRIP1, MCRIP2, MDK, MED21, METTL3, MIF,
MKNK2, MORN2, MPC2, MRPL19, MRPL2, MRPL23, MRPL30, MRPL34, MRPL37, MRPL4, MRPL41, MRPL43, MRPL52, MRPS12, MRPS16, MRPS24, MRPS28, MRPS35, MRPS5, MRTO4, MTA2, MTPN, MX1, MX2, MYG1,
MYH9, NAA11, NADK, NAT9, NBR1, NCF2, NCLN, NCSTN, NDRG1, NDUFA11, NDUFAB1, NDUFB11, NDUFS1, NDUFS2, NDUFS5, NDUFS7, NDUFV1, NEDD1, NEFL, NELFCD, NENF, NFE2L1, NFKB2, NFYC, NIBAN2,
NIPSNAP1, NME1-NME2, NME2, NME2P1, NME6, NMT1, NOP58, NPEPL1, NPLOC4, NR1D1, NSMCE2, NTHL1, NUCB1, NUCKS1, NUDCD2, NUP153, NUP62, ODC1, OGFOD3, OGFR, P4HA2, P4HB, PABPC1, PABPC3, PACC1,
PACSIN3, PAICS, PAM16, PARL, PCBP1, PCBP2, PCMT1, PCSK1N, PDAP1, PDIA3, PDLIM5, PDLIM7, PERP, PFN1, PGAM5, PGM1, PGRMC1, PHB2, PHC2, PHF19, PHF5A, PHLDA1, PI4KB, PIGT, PIH1D1,
PIM1, PIP5K1A, PKM, PKN1, PKP1, PLCG1, PLEKHM2, PLIN2, PLP2, PLTP, PNMA1, PNO1, POFUT2, POLD2, POLDIP2, POLR2C, POLR2D, POLR2L, POR, PPA1, PPIE, PPP1R18, PPP2R1A, PPP5C, PPP6R1,
PRDX4, PRDX6, PREB, PRKCSH, PRKRIP1, PRMT5, PRPF19, PRPF6, PRPF8, PRRC2C, PSENEN, PSMB4, PSMB6, PSMC3, PSMC4, PSMD1, PSMD13, PSMD3, PSMD8, PSME1, PSME3, PSMG3, PTCD1, PTMS, PTOV1,
PTPRA, PTPRF, PTRH2, PXN, PYCR1, PYGB, PYGL, QSOX1, R3HCC1, RAB11B, RAB1B, RAB1C, RAB32, RAB8A, RACK1, RALA, RANBP3, RANBP9, RANGAP1, RBIS, RBM12, RCC1, RELB, REPIN1, RETREG2,
RGS10, RHBDD2, RHOC, RHOF, RIC8A, RIGI, RIOK3, RIPK4, RNASEH1, RNF181, RNPEP, RNPS1, RPA2, RPL10A, RPL15, RPL17, RPL7L1, RPN2, RPS15A, RPS2, RPS3A, RRAGC, RRBP1, RRP12, RRS1,
RSAD2, RTCB, S100A10, SCAP, SCARB1, SCCPDH, SCD, SCP2, SCPEP1, SCYL1, SDC4, SDCCAG8, SDHA, SDHB, SEC24C, SEC61A1, SECTM1, SELENOH, SEPTIN10, SERINC3, SETD4, SF1, SF3A3, SGTA, SH3GL1,
SLC16A1, SLC1A5, SLC25A38, SLC35E1, SLC35F2, SLC39A1, SLC39A7, SLC4A2, SLC50A1, SLC7A5, SMARCD1, SMARCD2, SMG5, SMIM26, SMTN, SMUG1, SNAPC1, SNRNP25, SNRPB, SNX1, SNX17, SNX8, SOD2, SP110, SPG21,
SPR, SPRING1, SPSB3, SRM, SRP14, SRRM2, SRSF2, SRSF3, SRSF4, SRSF7, SSR3, SSRP1, STARD3, STK25, STUB1, STXBP2, SUPT5H, SURF4, TAX1BP1, TAX1BP3, TFE3, TFF1, TFRC, TIMCC, TIMM44,
TIMP1, TLN1, TM9SF4, TMBIM1, TMED10, TMED3, TMED5, TMEM106C, TMEM256, TMEM258, TNC, TPD52L2, TPGS2, TPI1, TRAF7, TRAPPC4, TRAPPC5, TRIB3, TRIM25, TRIP12, TRNP1, TROAP, TRUB2, TSPAN5, TSPO,
TSSC4, TTC7B, TUFM, TXNL1, TXNL4A, U2AF2, UBA1, UBE2D3, UBE2H, UBE2Z, UBL7, UBXN1, UBXN4, UCK2, USE1, USP11, USP15, USP22, USP5, UTP4, VAMP3, VARS1, VAT1, VCL, VHL,
VIM, VIRMA, VKORC1, VPS37B, VPS4A, VPS51, WDR26, WDR45B, XPO6, XTBD1, YARS1, YWHAG, YWHAH, YWHAZ, YY1AP1, ZC3H7B, ZC3HAV1, ZFAND3, ZFR, ZMAT5, ZNF207, ZNF428, ZNF598, ZNRD2, ZSWIM7,
ZSWIM8, ZYX

Gene set: PMC7423359-abb8771 Table S4.xlsx-Sheet1-Genes Detected At Least Twice In h4E BP1-hyperTRIBE 711 Genes DLX4
Study: PMC7423359
